Diamond-Blackfan anemia 6
Drosophila melanogaster, Alliance of Genome Resources disease annotations

A Diamond-Blackfan anemia that has material basis in heterozygous mutation in the RPL5 gene on chromosome 1p22.1.

Identifier: DOID:0111879
Synonyms: Aase Smith Syndrome 2; Aase-Smith syndrome II; anemia and triphalangeal thumbs; congenital anemia and triphalangeal thumbs; DBA6; hypoplastic anemia-triphalangeal thumbs, Aase-Smith type
Parent terms: is a autosomal dominant disease; is a Diamond-Blackfan anemia
Evidence codes: IEA electronic annotation

Associated genes (1):
- RpL5 (Ribosomal protein L5): implicated via orthology, IEA based on RPL5 (Hsa), Rpl5 (Mmu)
